Organism: Xenopus laevis
Source: Alliance of Genome Resources disease annotations
Evidence codes: IEA electronic annotation

Associated genes (1):
- glb1.L (galactosidase beta 1 L homeolog): implicated via orthology, IEA based on GLB1 (Hsa)

Disease: mucopolysaccharidosis type IVB
A mucopolysaccharidosis IV characterized by skeletal dysplasia, corneal clouding, and increased urinary keratan sulfate excretion that has material basis in homozygous or compound heterozygous mutation in the GLB1 gene on chromosome 3p22.3.
Identifier: DOID:0111392
Synonyms: beta-D-galactosidase deficiency; Morquio's disease Type B; Morquio disease B; Morquio disease type B; Morquio syndrome B; Morquio Syndrome, Type B
Parent terms: is a autosomal recessive disease; is a mucopolysaccharidosis IV
